Organism: Mus musculus
Source: miEAA, GO Annotations mature

microRNAs (1):
mmu-miR-26a-5p

microRNA set: central nervous system myelin maintenance (GO:0032286)
